Organism: Homo sapiens
Source: Enrichr library Rare Diseases AutoRIF Gene Lists
Set type: genes associated with a disease
Resource: https://amp.pharm.mssm.edu/geneshot/

Genes (14):
AIRE ATRX CARD9 CTLA4 HP IL17A IL17C IL17F IL17RA IL25 IL6 PTPN22 RIOX2 TPH1

Set: Candidiasis familial chronic mucocutaneous autosomal recessive
